# Urethral Stricture

Organism: Homo sapiens
Source: Enrichr library DisGeNET
Set type: genes associated with a disease
Resource: https://www.disgenet.org

Genes (21):
- USB1 (U6 snRNA biogenesis phosphodiesterase 1)
- ITGA6 (integrin subunit alpha 6)
- TERT (telomerase reverse transcriptase)
- TINF2 (TERF1 interacting nuclear factor 2)
- CTC1 (CST telomere replication complex component 1)
- NHP2 (NHP2 ribonucleoprotein)
- TERC (telomerase RNA component)
- RTEL1 (regulator of telomere elongation helicase 1)
- WRAP53 (WD repeat containing antisense to TP53)
- TGFB1 (transforming growth factor beta 1)
- PARN (poly(A)-specific ribonuclease)
- DKC1 (dyskerin pseudouridine synthase 1)
- SRF (serum response factor)
- NOP10 (NOP10 ribonucleoprotein)
- POLA1 (DNA polymerase alpha 1, catalytic subunit)
- PLEC (plectin)
- ITGB4 (integrin subunit beta 4)
- ELN (elastin)
- CXCR3 (C-X-C motif chemokine receptor 3)
- CDC45 (cell division cycle 45)
- MLXIPL (MLX interacting protein like)
